TG(16:0/20:3n6/20:2n6)
Homo sapiens, Harmonizome dataset HMDB Metabolites of Enzymes

Link: http://www.hmdb.ca/metabolites/HMDB44348
Set type: metabolite
Association: protein-metabolite associations by manual literature curation
Measurement: association by literature curation

Genes (34):
- MOGAT2 (monoacylglycerol O-acyltransferase 2)
- P4HB (prolyl 4-hydroxylase subunit beta)
- APOA1 (apolipoprotein A1)
- CPT2 (carnitine palmitoyltransferase 2)
- CD36 (CD36 molecule (CD36 blood group))
- LIPF (lipase F, gastric type)
- LIPA (lipase A, lysosomal acid type)
- MTTP (microsomal triglyceride transfer protein)
- APOB (apolipoprotein B)
- PNLIP (pancreatic lipase)
- LIPE (lipase E, hormone sensitive type)
- DGAT2 (diacylglycerol O-acyltransferase 2)
- LIPG (lipase G, endothelial type)
- MOGAT3 (monoacylglycerol O-acyltransferase 3)
- PNLIPRP2 (pancreatic lipase related protein 2 (gene/pseudogene))
- APOC3 (apolipoprotein C3)
- LIPC (lipase C, hepatic type)
- APOA4 (apolipoprotein A4)
- CES1 (carboxylesterase 1)
- MOGAT1 (monoacylglycerol O-acyltransferase 1)
- PNLIPRP1 (pancreatic lipase related protein 1)
- DGAT1 (diacylglycerol O-acyltransferase 1)
- CETP (cholesteryl ester transfer protein)
- CEL (carboxyl ester lipase)
- CPT1B (carnitine palmitoyltransferase 1B)
- APOE (apolipoprotein E)
- MGLL (monoglyceride lipase)
- LPL (lipoprotein lipase)
- APOA5 (apolipoprotein A5)
- CPT1A (carnitine palmitoyltransferase 1A)
- PNPLA4 (patatin like domain 4, phospholipase and triacylglycerol lipase)
- PNPLA3 (patatin like domain 3, 1-acylglycerol-3-phosphate O-acyltransferase)
- PLB1 (phospholipase B1)
- SLC27A1 (solute carrier family 27 member 1)
